Organism: Homo sapiens
Source: DisGeNET, all sources
Class: Congenital Abnormality

Score 0.3 or more (16):
CRYAA, CRYBB2, CRYGB, EPHA2, GCNT2, GJA8, HSF4, LIM2, LSS, MIP, NHS, SIPA1L3, DNMBP, AGK, FYCO1, LEMD2

Disease: Congenital total cataract
UMLS: C0266539
